Organism: Caenorhabditis elegans
Source: Alliance of Genome Resources disease annotations
Evidence codes: IEA electronic annotation

Associated genes (1):
- sel-12 (Presenilin sel-12): implicated via orthology, IEA based on PSEN1 (Hsa)

Disease: frontotemporal dementia 1
A frontotemporal dementia that has material basis in heterozygous mutation in the MAPT gene, which encodes microtubule-associated protein tau, on chromosome 17q21.
Identifier: DOID:0051060
Synonyms: FTD1
Parent terms: is a frontotemporal dementia
